Organism: Homo sapiens
Source: Enrichr library Jensen DISEASES
Set type: genes associated with a disease
Resource: http://diseases.jensenlab.org/

Genes (16):
C4B, C5AR1, C7, CR1, C3AR1, DYNC1I2, C4A, MASP1, CFP, CFI, C5, DCLK3, C3, C1R, C2, C9

Gene list: Complement deficiency
